Organism: Drosophila melanogaster
Source: FlyEnrichr library GO Biological Process GeneRIF
Set type: genes linked to the term through PubMed papers that mention both

Genes (17):
- insc (inscuteable)
- Pkn (Protein kinase N)
- pins (partner of inscuteable)
- N (Notch)
- scrib (scribble)
- klu (klumpfuss)
- cno (canoe)
- mira (miranda)
- Pfdn2 (Prefoldin 2)
- numb (numb)
- stau (staufen)
- pon (partner of numb)
- erm (earmuff)
- arm (armadillo)
- HDAC1 (Histone deacetylase 1)
- brat (brain tumor)
- Rok (Rho kinase)

Gene list: asymmetric neuroblast division (GO:0055059)
